testicular neoplasm
Homo sapiens, Harmonizome dataset GWASdb SNP-Phenotype Associations

The presence of a neoplasm of the testis. (Human Phenotype Ontology, HP_0010788)

Link: http://jjwanglab.org/gwasdb/gwasdb2/gwasdb2/go_trait/HP:0010788
Set type: phenotype
Association: gene-phenotype associations by manual GWAS curation
Measurement: genetic association by data aggregation from genome-wide association and other genetic association studies

Genes (333):
KITLG BAK1 DMRT1 CLPTM1L ATF7IP TERT ITGA4 NBAS PDE3A PCDH11X IFNLR1 LINC00336 ITPR3 ADD2 AKAP9 EYS CACNA2D3 CDK14 RFWD3 PCDH9 LPP RARS1 CALCR MALRD1 SLC51A
LILRB4 ARHGAP35 CLPB DTNB ZFAND4 CNTNAP2 PDE1A SMAD6 AKAP13 ZC3HAV1 KLHL32 TRAPPC9 PTPRJ CPS1 APP TRMT2A IL7R CENPE GALNT10 HSP90AA6P PALS1 FRMD5 LOC339975 SPINT1 METTL2A
SUPT3H CHN2 GPR149 BSG DERA EGFR AIG1 SPMIP2 GALNT1 MDGA2 ARFGEF1 SHLD1 RYR2 MAP2 MAGI1 SLC26A3 MCTP1 CADM1 PLK3 RNF144B DNAH6 CASZ1 ITPR1 GARIN2 CDK8
UBASH3B ABCC6 ADAMTSL3 ERBB4 TPK1 BMPR1B CHD9 ZNF385D CHST11 ANKFN1 CYP2C8 NRXN3 ELMO1 PXDNL SMAD3 MCM3AP MAP4K4 USH2A SLC6A3 SUSD5 COL25A1 PRICKLE1 CDH13 NOL8 KIAA1671
CELSR1 USP45 CAPSL PAX2 DSE P3H2 SLX9 CSMD1 TOGARAM1 NRG3 LPA LHPP PTPRD SDHAF3 ALPK3 DEUP1 AOX2P KCNJ3 GRIN2B RPS6KA2 FGF12 VIT RHD CLCN6 ITGAM
KCNIP1 SECTM1 TMEM248 ZBTB7C MYLK SCFD2 ZNF652 CENPP ZNF407 EIF2B3 KCNQ1 FMN2 SOX5 FRMD4A LINC00540 MEMO1 ARMC8 DCLK1 AGBL1 SPAG16 RBFOX1 ADGRA3 CLSTN2 EIF2S1 TAFA5
PELI2 CCSER1 CAMTA1 CACNA1C CFAP43 NEGR1 DENND4B PTPRS PTPRK PTCH2 FBLN1 SRD5A3 LDB2 ESRRG NGEF EIF3E COL13A1 C6orf89 SEZ6L TFEC ASS1 TMEM87A TSPAN15 BRD1 PTPRM
HDAC4 TNIK PPM1E NMRAL2P MICAL3 SLC8A1 TBC1D22A MTUS2 AP1S3 CLASP2 ARHGEF3 DOP1A MACROD1 GBA3 KIF13B KIAA1217 MLPH LIMCH1 PRR16 OSBPL5 RERG GATAD2B MIS18BP1 ZFPM2 ECM2
RGS7 SLC39A1 PLPP3 LNX1 AKNAD1 SORCS1 SCHIP1 ABCC11 GARIN1B UMODL1 HS3ST4 SERPINB11 PCDH15 LOC339862 CADM2 NAV2 PRKCB WDR72 PRKG1 DMPK PLD5 ANKS1B WHRN MRPL47 LAMA2
NTM LUZP2 ASPA UBE2W MAD1L1 SBF2 LOC728755 IQCJ GLIS3 ELOVL6 KCNB1 TMEM132D ATP6V1E1 ASTN2 SMAD7 ST8SIA6 SEMA5A SLC24A3 TMEM183A SPIDR SCLT1 SEZ6 GALNT13 CDH4 MYO3B
GRM7 ERN2 LINC00687 FAT4 RANBP1 RAD21 MACROD2 CTIF TOX FAM111B RELN CCDC174 TMEM165 NKAIN3 ITGB2 FGF6 CLOCK GALNTL6 LYN SGCD CNTN5 SRGAP1 SCUBE1 ARHGAP15 CFAP61
CD38 HPGDS TRMT9B SAMD3 SEMA3E LINC00578 FAM163A PARD3B CLIC5 ABCC5 ATXN1 OSBPL1A THADA PELP1 MAN2B2 IRAK3 LINC01621 SPTBN1 ERC2 NXPH1 NUP160 LRP5L SNAP25 CSPP1 SLC9A9
KIF16B SNCA PDZRN3 KMO MICOS10-NBL1 SGK1 DAB1 SLIT1 SCN3A PADI3 FRMD6 DCAF4 CFAP299 ENTREP2 UCK2 PITX1 PDCL2 SLC25A44 CHD2 APAF1 IKBIP PRDM14 ABCA8 ZFYVE1 SLC2A5
TCF3 CACHD1 CPM NBEA RBFOX3 RGS5 TEX14 LIPG
